Rickettsia peacockii str. Rustic: curated Gene Ontology annotations
Source: UniProt-GOA
Evidence codes: ISS sequence or structural similarity

protein homodimerization activity (molecular function, GO:0042803)
- hemF (Oxygen-dependent coproporphyrinogen-III oxidase): enables, ISS
